PRDM1
Homo sapiens, Harmonizome dataset JASPAR Predicted Transcription Factor Targets

PR domain containing 1, with ZNF domain. This gene encodes a protein that acts as a repressor of beta-interferon gene expression. The protein binds specifically to the PRDI (positive regulatory domain I element) of the beta-IFN gene promoter. Transcription of this gene increases upon virus induction. Two alternatively spliced transcript variants that encode different isoforms have been reported. [provided by RefSeq, Jul 2008] (NCBI Entrez Gene Database, 639)

Link: http://www.ncbi.nlm.nih.gov/gene/639
Set type: transcription factor
Association: target gene-transcription factor associations predicted using known transcription factor binding site motifs
Measurement: association by computational motif search

Genes (1455):
AADACL2, AAK1, AARS2, AASDH, ABAT, ABCA12, ABCB5, ABCC1, ABITRAM, ABL2, ABRAXAS2, ABTB3, ACADSB, ACER2, ACKR1, ACKR4, ACTG2, ACTL6B, ACTR3, ADAM2, ADAMTS18, ADAMTSL1, ADGRE5, ADGRF1, ADGRG7,
ADH6, AFM, AGL, AGPAT4, AHCY, AIFM1, AK2, AK4, AK5, AKAP12, AKAP14, AKAP19, AKR1C4, ALDH1A1, ALDH1B1, ALDH2, ALDH4A1, ALKBH8, ALOX15, ALPK2, AMBP, AMOTL2, ANAPC7, ANGPT2, ANGPTL1,
ANKFY1, ANKMY1, ANKRD12, ANKRD34B, ANO4, ANO6, ANXA13, ANXA4, APCDD1L, APH1B, APLNR, APMAP, APOA1, APOBEC3G, APOBEC3H, APOF, ARB2A, ARFIP1, ARGFX, ARHGAP22, ARHGAP23, ARHGAP33, ARHGAP44, ARHGAP9, ARHGEF15,
ARHGEF18, ARHGEF35, ARHGEF5, ARHGEF7, ARHGEF9, ARID4B, ARL15, ARL6IP5, ARL9, ARMC3, ARPP21, ART1, ASAH1, ASB1, ASB10, ASNS, ASTN1, ATF4, ATF5, ATF7, ATG10, ATG16L2, ATP11A, ATP1A2, ATP1A3,
ATP1A4, ATP23, ATP2A2, ATP2C1, ATP5F1C, ATP5MC3, ATP5PB, ATP5PF, ATP6AP1L, ATP6V0E2, ATP6V1G2, ATPSCKMT, AVL9, B4GALNT4, BAG4, BAZ2B, BBC3, BBX, BCL2L14, BCL2L2, BCL2L2-PABPN1, BCLAF1, BDNF, BHMT, BIRC5,
BLID, BLK, BLTP2, BMPR1B, BOD1L1, BRINP2, BRINP3, BRS3, BSCL2, BTG4, BTN3A1, C11orf65, C14orf93, C15orf40, C17orf58, C18ORF21, C1GALT1C1, C1orf162, C1QTNF2, C22orf31, C2orf81, C3orf22, C5orf22, C5orf52, C6orf132,
C8orf34, C9orf85, CA10, CABP1, CACNA1C, CACNG7, CADPS, CANX, CARD17P, CARD18, CARMIL1, CARMIL2, CASD1, CASP1, CASP2, CASP8AP2, CASP9, CASQ1, CBL, CBX3, CBY1, CCDC137, CCDC146, CCDC158, CCDC169,
CCDC169-SOHLH2, CCDC68, CCL17, CCL21, CCL25, CCNB1, CCND3, CCNF, CCNG2, CCNI, CCNJL, CCNYL1, CCPG1, CCR7, CCT4, CD180, CD1A, CD200R1, CD300LD, CD300LD-AS1, CD36, CD37, CD55, CD6, CD69,
CDA, CDC26, CDC42EP3, CDC7, CDH18, CDK1, CDKL5, CELF3, CELF6, CENPA, CENPH, CENPL, CEP70, CEP78, CES5A, CETP, CFAP251, CFAP58, CFAP91, CFAP97, CFHR3, CGAS, CHFR, CHGA, CHIT1,
CHM, CHML, CHODL, CHRFAM7A, CHRNA4, CHRNA5, CHST10, CHST4, CIITA, CINP, CKAP2, CLCC1, CLDN18, CLEC5A, CLEC6A, CLLU1, CLTA, CLTB, CLVS1, CMPK1, CMYA5, CNMD, CNN3, CNOT11, CNOT2,
COIL, COL15A1, COL4A2, COL6A5, COMT, COPA, COPB1, COQ8A, CORIN, CPA4, CPD, CPEB3, CPEB4, CPS1, CPSF6, CRB3, CREB1, CREB3L4, CREM, CRIPTO, CRISPLD1, CRLS1, CRMP1, CROT, CRTC2,
CRYGA, CRYGS, CRYZ, CSAD, CSMD3, CTBS, CTCF, CTHRC1, CTNNBL1, CTNND1, CTPS2, CTSO, CTSZ, CTTNBP2NL, CUL9, CWC15, CX3CR1, CXCL13, CXCR5, CXXC1, CYB5A, CYB5R4, CYBC1, CYLC1, CYP11B1,
CYP27A1, CYP4F2, CYP7A1, CYP8B1, DACH2, DACT1, DAZ1, DAZ2, DAZ3, DAZ4, DAZL, DBH, DCAF1, DCAF17, DCAF6, DCK, DCLK1, DCTD, DCTN1, DCX, DDAH1, DDOST, DDX10, DDX23, DDX52,
DEFB103A, DEFB121, DEPDC1B, DET1, DHRS9, DHX40, DIAPH2, DICER1, DIPK1B, DLD, DLG3, DLGAP1, DMBX1, DMD, DMKN, DMRTA2, DNAH7, DNAH9, DNAJC24, DNAJC5G, DNASE1, DNM1, DNPH1, DPEP2, DPEP3,
DPH3, DPP4, DPP8, DRG1, DSG1, DSG4, DSPP, DTHD1, DTNA, DTX2, DUSP10, DUSP28, DYNAP, DYNC1LI2, DYNLT2, DYNLT3, E2F7, ECM2, ECRG4, ECT2, EDEM2, EDIL3, EDNRA, EDNRB, EDRF1,
EEF1AKMT3, EEF2, EEF2K, EEPD1, EFCAB13, EGFLAM, EIF2A, EIF2D, EIF2S1, EIF5B, EIF6, ELAPOR2, ELAVL2, EMC4, EME1, EMSY, ENAH, ENAM, ENO1, ENPP2, ENTR1, ENTREP1, EPB41L1, EPHA3, EPPIN,
EPPIN-WFDC6, EPX, ERAL1, ERAP2, ERBB2, ERGIC3, ERV3-1, ESYT1, ETNPPL, EYA4, EZH1, F13B, F2RL2, F3, F8, F9, FABP6, FABP7, FAM13B, FAM174A, FAM177B, FAM186A, FAM194C, FAM204A, FAM209B,
FAM217A, FAM218A, FAM3B, FAM81B, FAXC, FBF1, FBLN7, FBP1, FBXO17, FBXO3, FBXO34, FBXO40, FCAR, FCF1, FCN2, FCN3, FCRL4, FDXACB1, FDXR, FFAR3, FGA, FGF13, FGL2, FIGN, FIP1L1,
FJX1, FKBP11, FKBP8, FMO1, FN1, FNTB, FOLH1B, FOXE3, FOXO1, FOXP3, FPR2, FREM1, FRMD7, FSD1, FST, FUS, FXYD2, FYB1, FZD2, GAA, GABARAPL1, GABPA, GABRA1, GABRA4, GABRA5,
GAGE1, GAGE12B, GAGE12C, GAGE12D, GAGE12E, GAGE12G, GAGE12H, GAGE12I, GAGE12J, GAGE13, GAGE2A, GAGE2B, GAGE2C, GAGE2D, GAGE2E, GAGE4, GAGE5, GAGE6, GAGE7, GAGE8, GAL3ST1, GALC, GALK1, GALM, GALNT15,
GAPT, GARIN3, GATB, GATD3, GBE1, GBP5, GCDH, GCOM1, GCSAML, GDNF, GEMIN6, GEMIN7, GEMIN8, GET1, GET3, GINM1, GIPC2, GKN2, GLDC, GLRA4, GLTP, GLTPD2, GLYATL2, GM2A, GML,
GNL3L, GNLY, GOLGA3, GOLGB1, GOLPH3L, GOSR1, GOT2, GPATCH2L, GPHRA, GPR119, GPR158, GPR39, GPR52, GPR65, GPR75, GPR75-ASB3, GPR88, GPRC5A, GPRIN1, GPX4, GRAMD2B, GRAP2, GRIA4, GRK6, GRSF1,
GSR, GSTO2, GSX1, GTF2B, GTF2F2, GYPC, H1-7, H2BC12, HACL1, HAO1, HAS3, HCRT, HDAC9, HDDC2, HDIP1, HELB, HENMT1, HEPN1, HERC6, HERPUD1, HEXA, HEY1, HHATL, HID1, HIKESHI,
HIP1, HIPK1, HLA-C, HLA-DOB, HLA-DQA2, HLA-DRB1, HMBS, HMGB4, HMGCLL1, HMGN3, HMMR, HMOX2, HNF4A, HOXA10, HPCAL4, HRG, HRH1, HS6ST2, HSF5, HSP90AA1, HTATIP2, HUWE1, ICA1L, ID4, IER5,
IFI27L2, IFI35, IFNA13, IFNA2, IFNB1, IFT27, IGF2BP3, IL13, IL23R, IL37, IL38, IL7R, ILDR2, IMPA1, INPP4A, INTS6L, IPO8, IPPK, IQCJ, IQCJ-SCHIP1, IQGAP3, IQSEC1, ISL1, ISY1, ISY1-RAB43,
ITGAE, ITGAV, ITGB1BP1, ITGBL1, ITK, ITPKA, IVL, JAK2, JCHAIN, JDP2, JMJD6, JRKL, KAAG1, KATNAL1, KBTBD12, KBTBD7, KCNA5, KCNAB1, KCNE5, KCNF1, KCNIP1, KCNK10, KCNQ3, KCNU1, KCNV1,
KCTD12, KCTD14, KCTD19, KCTD2, KCTD6, KDM1B, KDM4E, KIF22, KIF25, KIF4A, KIR3DL3, KIT, KITLG, KLF14, KLHDC9, KLHL14, KLHL5, KLK13, KLK15, KLRG1, KNG1, KPRP, KRT222, KRT26, KRT28,
KRT37, KRT85, KRTAP10-12, KRTAP12-1, KRTAP13-2, KRTAP5-8, KRTAP7-1, KRTAP8-1, LAMC1, LARP4B, LCA5, LCE3C, LCOR, LCORL, LEMD1, LETM2, LGALS13, LGALS16, LGI3, LGR6, LILRA5, LIMK1, LIN28B, LINC02908, LINGO2,
LITAF, LIX1, LIX1L, LMO7, LMOD3, LNPEP, LNX1, LPAR1, LPCAT2, LPP, LRFN2, LRGUK, LRP4, LRRC10, LRRC69, LRRC70, LRRTM4, LSM3, LTA4H, LTAP1, LURAP1L, LXN, LY6D, LY86, LYLDT1,
LYPLA2, LYRM2, LYSMD1, LYVE1, LZTS1, MACIR, MACROD2, MAGEA2, MAGEA3, MAGEA5P, MAGEA6, MAGEB3, MAGED1, MAGT1, MAL2, MALT1, MANSC1, MAPK7, MAST4, MAT2B, MATCAP2, MAX, MBNL3, MBOAT4, MCAM,
MCF2, MCM9, MCMDC2, MCPH1, MCTP2, MDC1, ME2, MED11, MED27, MED30, MED8, MELK, MERTK, METAP1D, METTL5, MFN2, MFSD8, MGAT2, MGAT4C, MGLL, MIA2, MIMS1, MINK1, MINPP1, MKX,
MLIP, MLKL, MMP13, MMUT, MNAT1, MNS1, MOAP1, MOBP, MORC3, MPC2, MRE11, MROH2B, MROH8, MRPL15, MRPL48, MRPL52, MRPS11, MRPS12, MRPS21, MRPS22, MRPS23, MRPS30, MRPS35, MRPS5, MS4A15,
MS4A8, MSANTD3, MSRB2, MT1E, MTF2, MTHFD1, MTMR1, MTMR12, MTMR7, MTMR8, MTRNR2L9, MTSS1, MUC15, MUC7, MUSTN1, MVB12B, MYADM, MYLK2, MYOC, MYOF, MZB1, MZT2B, N4BP2, NAALADL2, NAB2,
NANOG, NAPSA, NAT1, NAT2, NAV2, NBEAL1, NBPF15, NBPF9, NCK2, NDST3, NDUFAF2, NDUFS1, NDUFS5, NDUFV1, NEFL, NEK1, NEK4, NEK6, NELL1, NEO1, NEURL1B, NFKBIL1, NFKBIZ, NFYC, NGLY1,
NGRN, NHP2, NIF3L1, NIT1, NLRP10, NLRP2, NLRP4, NLRP9, NME5, NOD2, NOMO2, NOMO3, NOPCHAP1, NOX4, NPNT, NPTN, NR1D1, NR2C1, NR3C1, NRAP, NRIP3, NRXN1, NRXN3, NSG2, NTRK2,
NUBP1, NUDT6, OAS1, OLFM3, OLFM4, OLIG1, OPRM1, OPRPN, OR10J1, OR10W1, OR2AG1, OR2B2, OR3A2, OR4K1, OR51I1, OR52L1, OSER1, OSTC, OTC, OVOL2, OXCT1, OXNAD1, P2RX1, P2RY12, P2RY14,
PAGE2B, PAGE5, PAIP1, PAK3, PALLD, PALM2AKAP2, PANK1, PAOX, PBX4, PCDH11X, PCDH15, PCDH17, PCDHA2, PCDHAC2, PCDHGA11, PCDHGA2, PCGF1, PCNA, PCNT, PCTP, PCYT1B, PDCL3, PDE11A, PDE4D, PDE4DIP,
PDE7A, PDGFC, PDHA1, PDHB, PDIA3, PDK2, PDLIM4, PDSS1, PDXDC1, PDYN, PDZD2, PDZRN4, PEMT, PEX2, PEX26, PEX5L, PF4V1, PFKL, PGLYRP2, PGLYRP3, PGS1, PHACTR2, PHC3, PHF14, PHF20L1,
PIAS1, PIGH, PIGU, PIK3CA, PIK3IP1, PIK3R2, PIRT, PITPNA, PKD2L1, PKM, PLAAT1, PLEKHA5, PLEKHG4B, PLEKHG6, PLG, PLGLB1, PLGLB2, PLP1, PLPPR4, PMF1, PMPCB, PNCK, PNLDC1, PNLIPRP3, PNPT1,
POC1B, POC1B-GALNT4, POFUT1, POGK, POLR1C, POLR3C, POR, PORCN, POTEA, POU2F1, POU4F1, PPFIA1, PPFIBP2, PPM1A, PPM1K, PPP1R12B, PPP1R1C, PPP1R3C, PPP1R9A, PPP2CB, PPP2R5E, PPP6C, PPT1, PRAP1, PRDM10,
PREPL, PRG2, PRKAA2, PRKAR1B, PRKCD, PRKCG, PRKCQ, PRKG1, PRKG2, PRNP, PROS1, PRPF19, PRPF4, PRPH, PRPSAP2, PRR13, PRR16, PRR4, PRRX2, PRSS1, PSG9, PSMA8, PSMF1, PSPC1, PTAR1,
PTBP2, PTGES3, PTH, PTP4A2, PTPMT1, PTPRB, PTPRU, PWP2, PYCARD, PZP, QARS, R3HCC1L, RAB11B, RAB11FIP4, RAB27B, RAB40A, RAB42, RAF1, RANGAP1, RANGRF, RARB, RASGEF1B, RASSF10, RASSF2, RBCK1,
RBL1, RBL2, RBM42, RBM45, RBMS3, RC3H1, RCL1, RCOR3, RDH13, RECQL, RERE, RFPL1, RFX8, RGS10, RGS4, RHOH, RHOQ, RIGI, RIOK1, RIOX2, RIT2, RMDN1, RMDN2, RNASE7, RNASEK,
RNF125, RNF180, ROBO1, ROCK1, RP9, RPA3, RPH3A, RPL37A, RPN2, RPS17, RPS29, RRAGA, RRP1, RRP12, RRS1, RSAD2, RSL24D1, RSPH9, RSPO2, RSRC2, RSRP1, RTBDN, RTL3, RTN1, RTN4,
RTP2, RTRAF, RUBCN, RUSC2, RXFP2, S100A7, S100A7A, S1PR1, SATB1, SCAMP2, SCLT1, SCML4, SCRN3, SDHAF3, SELENOP, SELL, SEMA3D, SENP1, SENP8, SERINC5, SERP1, SERPINA10, SERPINA9, SERPINB2, SERPINI1,
SESN1, SETBP1, SFMBT1, SFTA2, SGCD, SGO2, SGPP1, SH2D4A, SHANK2, SHC3, SHQ1, SIAH1, SKP2, SLAIN1, SLC12A3, SLC12A4, SLC16A4, SLC22A17, SLC25A21, SLC26A9, SLC2A9, SLC30A5, SLC35A1, SLC35D2, SLC35F2,
SLC36A4, SLC37A3, SLC38A11, SLC38A4, SLC39A12, SLC39A14, SLC3A1, SLC41A2, SLC45A2, SLC5A11, SLC5A4, SLC67A1-AS, SLC6A15, SLC8A1, SLCO1C1, SLITRK6, SLPI, SMAD3, SMR3A, SMR3B, SMURF1, SNAP29, SNF8, SNRNP35, SNRPN,
SNX18, SORCS3, SORT1, SOX5, SP100, SP110, SP140, SPAG11A, SPAM1, SPANXA1, SPANXA2, SPANXN3, SPATA19, SPATA31F1, SPATA31H1, SPDYA, SPDYE4, SPEN, SPIN4, SPINK4, SPINK7, SPMIP3, SPMIP9, SPNS1, SPNS2,
SPZ1, SQOR, SRD5A3, SSBP3, SSR3, STAG2, STAMBPL1, STAP2, STAT1, STAT4, STAT6, STING1, STON1-GTF2A1L, STPG4, STRA6, STRADA, STX12, STXBP4, STXBP5L, SULT2B1, SUMO1, SUOX, SUPV3L1, SUSD4, SYBU,
SYCP1, SYK, SYNPR, SYNRG, SYT12, SYT17, SYT4, SYTL1, SYTL2, SYTL5, SZT2, TAAR5, TAB1, TACO1, TAF1C, TAF4B, TAFA2, TARDBP, TAS2R1, TASP1, TCF7L2, TCN2, TCP11L1, TCP11L2, TDRD12,
TEDC1, TEKT5, TENT5D, TEX10, TEX261, TFAP2A, TGIF1, THAP4, THAP5, THAP6, THEM6, TIMM8B, TINAGL1, TIRAP, TLDC2, TLK1, TLR10, TLR4, TLX1, TM4SF18, TM4SF19, TM9SF2, TMBIM4, TMC1, TMC2,
TMCC1, TMEM120B, TMEM123, TMEM128, TMEM134, TMEM138, TMEM144, TMEM14EP, TMEM178A, TMEM215, TMEM216, TMEM237, TMEM242, TMEM243, TMEM91, TMEM98, TMIGD2, TMLHE, TMPRSS11E, TNFAIP3, TNFRSF25, TNIK, TNIP3, TNNI3, TNRC6B,
TOMM70, TOR1AIP1, TPD52L3, TPRKB, TRAF3IP3, TRAF5, TRAM1, TRAM2, TREM1, TRHDE, TRIM34, TRIM40, TRIM51, TRIM59, TRIM60, TRIM63, TRIR, TRMT10A, TRMT5, TRUB1, TSPAN19, TSPAN9, TSPYL6, TSR3, TSTD2,
TTC7A, TTC8, TTYH2, TXK, TYMSOS, TYRP1, TYW2, UBA5, UBE2C, UBE2D3, UBE2V1, UBE2V2, UGT3A1, UNC13D, UNC45A, UPP1, UQCC1, USO1, USP14, USP32, USP38, USP6NL, UTP14C, UTP23, VAMP3,
VCX, VEPH1, VIM, VKORC1L1, VLDLR, VNN1, VNN2, VPS37C, VPS52, VSIG8, WARS1, WASHC3, WBP1, WDR1, WDR11, WDR13, WDR3, WDR33, WDR36, WDR37, WDR46, WDR48, WDR49, WDR83, WDSUB1,
WEE2, WFDC12, WSB1, XAB2, XCR1, XIAP, XKR3, XKR8, XPOT, XRCC4, XRN1, YARS1, YIPF3, YIPF6, YKT6, YWHAH-AS1, YWHAZ, ZAR1L, ZBTB10, ZBTB12, ZBTB14, ZBTB18, ZBTB20, ZBTB42, ZBTB46,
ZBTB7C, ZBTB8A, ZC4H2, ZCCHC10, ZCRB1, ZDHHC6, ZFAND2A, ZFAND2B, ZFHX2, ZFHX3, ZFR, ZFYVE27, ZHX1, ZHX1-C8orf76, ZMYND15, ZNF10, ZNF133, ZNF154, ZNF177, ZNF189, ZNF2, ZNF200, ZNF280A, ZNF280C, ZNF304,
ZNF320, ZNF354B, ZNF354C, ZNF383, ZNF385D, ZNF395, ZNF418, ZNF44, ZNF493, ZNF513, ZNF519, ZNF563, ZNF564, ZNF573, ZNF578, ZNF593, ZNF595, ZNF610, ZNF708, ZNF718, ZNF740, ZNF766, ZNF784, ZNF799, ZNF804A,
ZNF823, ZP4, ZRANB1, ZSCAN10, ZSCAN31
